Gene set: dorsal root ganglion morphogenesis
Species: Danio rerio
Database: FishEnrichr library Phenotype GeneRIF
Set type: genes linked to the term through PubMed papers that mention both

Genes (10):
adgra2, drgx, erbb3a, foxd3, kita, neurog1, p2rx3a, reck, sema6cb, wnt3
